Organism: Mus musculus
Source: MSigDB 2026.2.Mm, GO biological process

Members (12):
Cers2, Fas, Fgf9, Fubp1, Grin1, Lrp1, Ntm, Pi4ka, Pmp22, Ptprz1, Tiam1, Vim

Gene list: GOBP_SCHWANN_CELL_MIGRATION
Schwann cell migration
Exact source: GO:0036135
